Organism: Danio rerio
Source: Gene Ontology annotations
Aspect: biological process
Evidence codes: IEA electronic annotation

Genes annotated directly (1):
- lars1b: involved in, IEA

Further genes annotated to more specific terms (1):
gtpbp3

GO term: leucyl-tRNA aminoacylation
The process of coupling leucine to leucyl-tRNA, catalyzed by leucyl-tRNA synthetase. The leucyl-tRNA synthetase is a class-I synthetase. The activated amino acid is transferred to the 2'-OH group of a leucine-accetping tRNA. The 2'-O-aminoacyl-tRNA will ultimately migrate to the 3' position via transesterification.
Identifier: GO:0006429
Parent terms: is a tRNA aminoacylation for protein translation
Child terms with annotated genes: mitochondrial leucyl-tRNA aminoacylation (1)
